Set: MYC_K562_hg19_5
Species: Homo sapiens
Database: Harmonizome dataset ENCODE Transcription Factor Binding Site Profiles
Set type: transcription factor binding site profile
Association: gene-transcription factor binding site profile associations by binding of transcription factor near transcription start site of gene in cell line
Measurement: transcription factor DNA-binding by ChIP-seq

Genes (2841):
TMEM64, HDGF, FBXO5, SNORD75, TENT4B, ACTR3C, HSF2BP, AIRIM, TBX6, PTGES3, FHIT, AUP1, KIAA1958, SHC1, SLC25A51, PPAN-P2RY11, PIGU, SNRPB, DBF4, MATCAP2, GID8, RPS7, CENPP, DIMT1, REXO2,
RAB35, RTN4, SFT2D3, MRPL3, MOGS, BRCA2, MRPL4, RPSA, ZBTB49, NEAT1, IQGAP2, CASS4, SFPQ, ECE2, SNRPD2, RPL35, PRMT7, SIRT1, RIDA, L3HYPDH, LETM1, CSDE1, MAPKAPK5-AS1, POLR3K, SLC2A1,
RNF7, MRPL48, GAS5, POP1, TRAP1, SNORA14B, PRPF40A, XBP1, MIR4521, CA5BP1, NUP214, DDX59, TFPT, MORC2, DHX34, TMEM248, USP3, FBXO4, SNX17, MIR425, UBAC1, MYL6B, FAM24B, GPALPP1, LIG3,
HINFP, TMX2, SNRPA1, ZNF146, H4C8, TARBP1, SLC7A5P1, RPL39, PEX6, NAP1L4, RPL24, MTRR, ZNF460, ACAP3, NOP2, PMS2P1, SYNCRIP, DUS2, LOC100270746, ZNF263, PHF5A, TRPM7, CAGE1, DBP, HPS4,
MVB12A, EPCIP-AS1, NOL7, CERS6, RBM43, CBS, HECTD3, ANKRD12, TTC27, ASCC1, PPIL2, ETF1, NUP107, BYSL, NLN, LRSAM1, GSK3A, PWP1, ZNF580, CPNE1, BIRC5, PSMA1, ZNF771, PIGW, ELAVL3,
TCOF1, ITPR1, CITED2, TP53, RITA1, TIPARP-AS1, SLC9A3-OT1, ANKMY2, ZNF181, CISD1, PGAP2, LSS, PYCR1, PYCR3, TOMM34, SNORA74B, RSRC2, BCAT1, COG5, ALKBH4, GATD3, ZNF394, SLC29A2, TRAPPC6A, COX10,
HDHD5-AS1, SYDE2, MIR4519, VMP1, RANGAP1, MON1A, NCAPH, ENTPD3-AS1, EIF2B1, MTHFD1, SLC39A14, PANX1, ARHGAP1, SLC12A2, MRPL21, PYCR2, GTPBP4, ULK3, ADNP, MRPL27, CFAP410, SUSD1, ANKHD1-EIF4EBP3, ABCF2, RIF1,
NXT1, PAICS, VPS26C, SLC25A40, HAGHL, NAA50, PEMT, FLJ42351, OLA1, AMPD2, ATP6V0E2, SCARNA2, ZNF598, DMTF1, ID1, KNTC1, QTRT1, UBAP2L, TMA16, HM13, GAR1, GCDH, TOR4A, TOMM40, NOP16,
PDS5A, TTC33, ZBTB11, NOC2L, TSN, CSNK1E, RPL36, MIR4441, ADCK5, RPS9, IPO7, MIR762, PGRMC2, TRMT1, DPH6, SNORD12C, UQCRH, PPIL1, MTG2, SRRD, ABT1, KLHL21, KDM3A, CCT7, ZFP36L2,
ICAM5, RBM39, NUP35, ARID3A, SNRPD1, SLC19A1, POC5, RBM18, MARS1, DNAAF19, STUB1, RPL34, SRM, UCP2, FANCA, F2RL3, DCTN5, SSR3, DGUOK, TRMT6, AQP10, DUSP14, DRC9, RPL31, SNX5,
PPP2R3B, GOPC, UTP15, MRPL15, EEF2K, NOL11, INTS14, EIF5B, SSR1, THRAP3, ZFAT, SDE2, MTHFD2L, TMED7, CKS1B, LINC01465, KICS2, SUPV3L1, SPG21, EIF1, MAN2C1, MRPL40, RPAIN, CMC1, SCO2,
SLC38A5, MGME1, SLC11A2, SRSF10, OGDH, MYNN, NFE2L1, EBNA1BP2, EME2, DHRS13, IPMK, GNPDA1, RPL23, NANP, NHP2, SECISBP2, DCAF11, LAP3, SNORD36B, ANKHD1, RBM14, ZNF33B, DNPH1, NDUFB2, ABCA17P,
TRA2A, SSU72, MIR1306, SMIM20, METTL2B, RMI1, UBA52, COMMD3-BMI1, NR4A3, NTRK1, MTHFR, LSM7, TBCK, OSGEP, TBK1, RPL19, B3GALT6, DDX49, ATM, SNRPE, SNORA7A, CHD9, CLTC, RPS28, ZNF215,
SNORD74, PPP1R14B, NUP155, SOCS2, ZNF74, ZNF22, FBXW8, FXN, MIR1915, UCHL5, PTPN2, EIF1AX, UBE2Q2, MEF2D, AKAP8, CTCFL, POLH, ABHD14A-ACY1, GTF3C6, RBMX, MAN1B1, SLC22A4, STX4, RPS3, CLCN7,
HIRA, SCAP, HSPBAP1, TMX2-CTNND1, SKIDA1, GARS1, HMOX2, HSPD1, PPP4R3B, PFAS, PDIK1L, ZBTB5, IRAK1, RBM6, TRMT61A, ZNF593, R3HDM1, CTPS1, DTWD1, RDH10, LDAH, MBTD1, HSPE1-MOB4, EMC7, TNFRSF21,
CARS1, RNF32-DT, MCM3AP-AS1, STIP1, MIR3652, SNAI1, YWHAE, LOC100289361, PEX26, DDX20, PRDM10-DT, TRMO, U2SURP, ZNF512, RPL9, ZNRD2, MRPL45P2, TCAIM, CCT4, PTDSS2, HECTD1, BCAP29, FOXJ3, EXOSC7, GTF3C4,
QTRT2, ANXA2, H2BC12, ALYREF, NCOA7, ELP3, LOC100499484, ZNF292, ACY1, MCRS1, CCT3, INTS10, ODC1, SLCO4A1, CIRBP, GTF3C2, SNRPG, CCNB1IP1, ISG20L2, RSPH3, POP7, MRTO4, MIR3618, TXLNA, LIMD1,
COMTD1, SRP19, THADA, XPO5, SLC9B2, ANAPC11, SRRM2, NPM1, METAP2, DDX1, U2AF2, FAM162A, EIF3M, NCR3LG1, ATP5MC2, DMXL1, RPL30, GBA1LP, NIFK, MRM3, CAPN10, BLVRB, SLC16A6, NOLC1, OPA1,
XPO6, C19orf25, MIR4505, MIR1204, TAF1C, C1orf122, TMEM127, RPS26, PARP3, NAMPT, ATP5PF, NEK8, XRCC5, SAMD10, MIR4258, NUP205, PEX12, SYNGAP1, SPNS1, EXOSC4, DTL, EIF5A, BRD9, RPS10-NUDT3, DNAJB9,
CLP1, TTC3, LOC100130691, PRDX1, MLXIP, NFYC, TK1, NABP1, ACTMAP, MZT1, UNK, WDR75, FLJ13224, SMYD5, AGPAT5, ANKRA2, MCM3AP, SLC6A9, MIR4738, H2BC26, ANKRD28, MIR4659B, TXN, PTMA, RBX1,
COPE, CAND1, PCK2, RPS3A, TIMM44, NSUN6, SRP68, WDR4, ABCC4, CSTF1, METTL16, AP4M1, RNF149, HNRNPA2B1, HMMR, HIGD2A, MIR4515, PRORP, GP1BB, PSMB10, CCDC169, UBALD1, LOC100129917, SNORD60, TMEM147,
UROD, MPDU1, CRYM, RPL18, LOC100507557, WDR74, ALDH1B1, ARMC6, MTF1, METTL1, PPP1R13L, PRPF3, SUPT3H, TSEN2, TM9SF4, SMIM19, MICOS10-NBL1, STK4, NDUFC1, BAZ1B, ISOC2, NUDCD2, CRELD1, BAGE4, PRDX6,
RRP15, NME6, PER1, NDUFAF4, NDUFAF7, DUSP28, RACGAP1, SNHG20, KLC4, CHTOP, PTCD3, MIR3684, NR2C1, PICALM, TSR1, REXO4, UBA6, DNAJC11, RPLP1, SDHAF3, ABHD5, TPT1, KCNQ5, CRYBB2P1, MLLT1,
EIF3L, MRPL20, SNHG1, TPRN, IL4I1, PSMG4, TRAPPC12, TXLNG, ARF6, SPTY2D1, NAA38, ALDOC, MIF, MACROD1, STT3A, STEAP3, TNFRSF10A-DT, SF3A2, MAP3K12, MIR933, NUP98, NRAS, ALDH18A1, HNRNPA3, SLX9,
CLEC11A, ZP3, SMARCC1, NIP7, MRPL36, URGCP, SAMM50, ATP6V0D1, SRD5A3, CPEB1, C6orf120, TMEM9B, QKI, C15orf40, COA4, CEP192, MAD2L1BP, FAAP100, DGAT1, SPHK2, ATP13A1, WNT2B, MIR1292, HSP90B1, RPL21P28,
SRFBP1, CSPP1, DYNC2I2, TRDMT1, TUBA1C, PMM2, NPAT, GTF2H1, HNRNPUL2, PSMC2, H2AC15, NDUFB9, MKRN2, ICE1, RAD17, LOC153684, RNF166, TYMS, RAC3, SPEN-AS1, GPBP1L1, RPS23, GLS, TRIT1, NFXL1,
MRPL58, RPL13, SNORD35B, TIMMDC1, KNOP1, HDAC4, ABCA3, JAG2, THAP7, METAP1D, DNMT1, COA1, PRPF4, CLK1, OXSR1, RPL27A, RAB33B, CRCP, ZC3HAV1, RPS27A, RFX3, MAX, FLJ21408, MIR4449, SNRPA,
DHPS, CISD2, RASAL2, EPRS1, COLGALT1, HNRNPH1, RHOF, CIRBP-AS1, DNAAF8, STAT6, ZDHHC5, ZHX1, PSMB3, UTP3, FKBP7, UBE2D2, MRPS21, FAM13A, RNF151, UQCC3, NOC3L, OGT, OSTC, MSL2, ING5,
MUC1, CCT6A2P, CEP131, ATP5MF, CYB5D1, TMEM97, GMCL1, BRWD1, ZNF3, IFT140, FADS1, MTHFD2, SEC61G, UFD1, RXYLT1, MCCC2, FANCE, TLE3, DNAJC9, ARHGDIA, MCUR1, DDX55, TUBGCP4, TBCB, ADAMTS14,
CIPC, MIR1282, FIS1, ZNF75A, STX2, PSMD14, C5orf24, C15orf61, SMPD4, SSBP1, INO80E, HSPB9, ILF2, DNAJC2, KIAA0586, B4GALT2, PHPT1, SETD6, GEMIN7, OXSM, BAZ1A, TRNAU1AP, NUS1, THAP9, NOP10,
CDKL1, MSTO1, FAF1, HNRNPR, PACRGL, JMJD6, SMCHD1, NOM1, NME3, CARD9, LOC652276, SEC24D, MIR1207, CCDC86, DR1, CD63, MDM4, PRECSIT, PRADC1, LINC00200, SNORD61, OTUD6B, GEMIN4, GNB1L, DXO,
MAST2, UBE2V2, DDX41, TNFRSF8, EHD1, COA8, ATAD3A, TIMM13, NEK2, CKAP5, NOP56, RPS6, GOT2, EEF1D, KIF23, SRSF4, RLIG1, GOLGA8A, TMEM187, C11ORF48, PMVK, DNAAF2, TMEM183BP, GEMIN5, SDF2L1,
ZNF518A, EIF3K, USE1, RFX5, TMEM267, PUS7L, CAMKK2, FUNDC2, NAGLU, CREB3L4, SRSF2, UBR4, GCN1, MIX23, ZNF565, PURB, GRK6, ATP5MK, CARF, EME1, MIR320A, SPRED1, ZNF487, ZNF749, ZFP91,
UTP11, MICALL2, PTRHD1, NOL9, JAGN1, PMPCA, SRD5A1, GTPBP2, RRP1B, ASAH1, SNORD104, PHF19, ABHD14B, THOC1, MMAB, LIAS, BAGE3, PBRM1, MIR3193, RNF145, GLRX5, HAUS8, ELOC, APBB3, FLNC,
SNORA26, MPV17, RPS15A, INSIG1, TATDN2, TRIM14, PCF11, LAGE3, MCEE, TRMT13, NADK, ABHD17B, DUSP1, FLAD1, CHEK2, LOC100506023, FNTA, ANAPC13, KANSL2, NDUFAF3, CCND2, MASTL, EIF4G1, TIMM8A, IKZF5,
ACTL8, LSM14B, LINC00471, NCBP1, CWC25, MIR18A, EP400, POLR1C, RPL10A, TOR1A, BRK1, H2AC8, PIK3R3, HCFC1R1, EBAG9, SCAF11, ZMPSTE24, ESR2, HMBS, DNAJC30, COPS6, GDAP2, TBL1XR1, ZNF76, CCNH,
VAC14, HERPUD1, RRM2B, MBLAC2, NDC1, TMED5, FUT2BP, NDUFS6, TRIB1, SCAF4, EIPR1, TMEM179B, TRIP13, DMAC1, BANF1, SLC39A6, TTC9C, ZDHHC3, ARF4, IPO11, ANAPC16, GEMIN8, YRDC, MTR, RPP40,
MXD3, CDC42EP2, H2AX, RPL17-C18orf32, TBL3, SNX8, CCT5, MKRN3, CLK2, SNORA16A, ASL, MIR4659A, THAP7-AS1, APOM, DHODH, RBM38, GAPDH, MRPL37, RUVBL1, SETD5, SFXN2, PDSS1, HMGN4, TUT1, TSTD2,
SAGE1, DUS3L, MRPL18, ATF4, LAMTOR2, ATIC, PDE3B, PTPN7, TCERG1, BABAM2, NSUN5, BUB1B, CDC45, EIF3J, EIF2B4, LINC01547, DHX9, CANX, ORC5, SUGT1, TXNL4A, THAP5, EXTL2, BTF3, RBM12,
MED20, NEFH, MAD2L1, APRT, EEF2, PPIL4, MIR17, MCM8, PPCDC, MRNIP, RBM19, LSM4, UNG, SMIM11, ATF2, CD164, ARVCF, UBE2D4, SERBP1, URB2, GABPA, SNORD49B, C1QBP, PRPF31, RPL4,
TRIAP1, GRSF1, SUPT16H, TMEM33, SNHG4, CCNT1, SNAP29, PPP1R15B, SNHG29, ZKSCAN2, MIR4426, MRPL42, CAMLG, FASTKD4, PA2G4, REV3L, MEMO1, CBX5, RSAD1, SEC31A, CCT6A, SIRT5, MED22, THUMPD3, PGM2,
CAMTA2, SREK1, PPIA, TDG, SMG7, PEBP1, C2CD2L, MIR191, CFAP418, UTP14A, PRMT3, RPIA, PPA1, YIPF3, RNF32, PSMA5, SBDS, PTP4A2, GNL3L, LRBA, MIR92B, UCHL3, DNAH14, RBKS, THNSL1,
LMLN, SNRNP70, SNHG9, BCLAF1, ACADSB, TMED7-TICAM2, NUDT15, PER2, TRAPPC8, SNORA44, KCNK5, METTL26, ICE2, GGA3, USP9X, SLC25A32, MORF4L1, ZNF551, PDE8A, CNOT7, PTEN, XXYLT1, ZNF595, DARS1, DCUN1D4,
SLC39A3, NOL6, NUFIP1, SSB, CENPF, FBXO15, NIT1, LUC7L2, YBX1, TMEM131L, UMPS, UBE2S, OXNAD1, PSMG1, RBM26-AS1, LDHB, MIR3656, ATG12, ACAD9, PPRC1, ERMARD, ACCS, CCNL2, RGS5, PELP1,
AIMP1, SNORD18A, PGBD4, C10orf95, NUP42, MRPS7, NCBP2, GYPC, CENPM, RABEPK, JKAMP, MVK, HEMK2, PAGR1, DNA2, PTRH2, TMCC1, LRP8, PVT1, COPS7A, SLC25A13, RNPS1, CCDC6, DHX33, TCP1,
SLC25A6, DGLUCY, PWP2, RPS11, EEF1A1, NUDT1, POLR3B, ARMC5, DHRS12, SLC49A4, DNAJA3, ITPA, DIS3, TEX10, MDN1, USP10, ZNF740, WDR18, ZFPM1, RPL23A, POLR3E, PPM1G, SRXN1, EPS15, HSPA9,
TRAPPC10, MRPS33, NSMCE1, CCDC85B, ENO1, SUMF1, NR6A1, UBIAD1, TOMM70, TSGA10, TIMM22, SLC39A8, H2AZ2, MTRFR, GET4, RAVER1, PTGR2, ARL3, CLYBL, MRM2, UCKL1, TBC1D22A, UBQLN4, PAK1IP1, CEP83,
DANCR, GDF9, YTHDF2, COX18, MIAT, AFG3L2, TMEM116, FEN1, PRICKLE3, CCDC169-SOHLH2, DNAJA1, DYRK3, CLN6, TTC13, XYLB, CKS2, LARS1, SLC35F2, CBX3P2, ATP6V1D, SLC6A19, HNRNPAB, MRPL45, MIR3651, EIF3E,
WDR5B, SNORD76, SOX12, CDC42EP1, CFAP298, KLHL22, ELP2, ALG8, TATDN1, RPS12, WDR53, CLNS1A, ZNHIT2, DTX3L, SNHG10, U2AF1, SNORD58A, H2BC8, ETS2, XPO1, MTCH1, RNASEH1, MRPL57, DPP3, GNL3,
JMJD4, PDCD2, THOP1, FASTKD1, MRPL17, PSMB5, ATP6V1A, FBL, ADAM17, RPS16, KLHL18, ENO1-AS1, KHK, UPF2, IMMP2L, CATSPERD, MIR4784, SINHCAF, YWHAG, WRNIP1, MRRF, METAP1, MIRLET7I, CBX3, SNX14,
PLEKHA3, SLC25A36, THUMPD2, PRMT1, SNORD68, RPL22, ADSS2, FASN, SNORD46, EIF2S3, LOC100506469, COA7, GNL2, KLHDC3, GCFC2, SF3B3, MEPCE, UBAC2, WASL, IGF2BP1, GIN1, MEA1, WDR43, ILK, HSPH1,
CTCF, CCDC61, CDK10, ARSK, VPS37A, RSL1D1, TRMT11, DCAF16, ZSCAN29, MAGOHB, DLAT, IBA57, KLHL17, PAFAH1B2, ATP5PB, ARMC1, TRMT2A, LOC148413, RPL7A, PAPOLA, USP15, MIR611, SIRAL1, PIP4P1, COMMD3,
MYBBP1A, SKIC3, STK40, BLOC1S3, RANBP1, HNRNPU, EMG1, FAM3C, NDUFAF5, RPS25, PNPT1, LOC647323, EARS2, MRPS23, SNORD55, RHAG, MIR636, NUDT19, ARL4A, SLC25A19, CLIC2, SLC38A1, TMCO1, NOC4L, RMP64,
PGP, ZNF142, PRAME, RBM25, SNHG8, EIF3B, ANAPC1, WBP4, CCL25, RAB34, HAUS7, TIMM10, TFR2, FDXACB1, VMA22, TIMM21, PKNOX1, SNRNP200, PRDX4, THG1L, C10orf71, ZNF22-AS1, NOP58, ARID1A, YJU2,
ZFP91-CNTF, RCC2, SNORD15A, EEA1, MIR4727, SNORA6, CNPY3, DPH2, PPIG, NAPEPLD, PPAN, COG2, ERLIN2, GTF2I, UQCRQ, NDUFS7, RNU6ATAC, HACD2, TSLIG3A, PPP2R3C, SNORD105, MRPL24, DYM, SLC39A10, DNTTIP2,
DIABLO, MARS2, LOC100507634, WEE1, HYKK, MIR4664, RSRP1, PARL, DDX51, SLC20A1, BAGE5, KLF16, SRSF7, DHX15, TMEM183A, DDX39A, SLC39A9, AFG1L, TM4SF19, CACYBP, SNORD77, MAP4, TUG1, FOXN2, PRMT2IP,
MNT, TYMSOS, KIF20B, ZNF718, TMEM258, LOC100506083, RCC1, RBBP8, LINC00324, FANCF, MED17, SNORA78, DDX21, ILF3, SNORD49A, DFFA, FAM124B, DPH3, RPL6, DHX58, PTDSS1, CNST, HNRNPA1P10, LOC388553, PHB2,
TARS1, EFTUD2, IREB2, CTSC, ABCB10, BUD31, PSTK, WDR27, TMEM234, BAGE, ZCCHC7, DARS2, HIRIP3, C8orf82, TMEM18, CCDC18, RO60, OR52A5, MAK16, UFSP1, PAXBP1, ABCC5, RTF1, EXOSC5, WTAP,
ZC3H10, ZHX1-C8orf76, MIR301B, GLOD4, FUS, DNAJC9-AS1, SMG7-AS1, TPD52L2, SCAMP3, ZYG11A, EIF4EBP1, PSME3, GTPBP10, HNRNPD, PDCD5, RRP9, ACOT7, RPS27, MRPS16, ELAC2, PTPN23, CCDC107, MCRIP2, POLR3A, UBAC2-AS1,
ANP32B, HNRNPDL, ARV1, YBEY, CDC73, MRPS27, KCNH4, CHRAC1, EBPL, RAD9A, QSOX2, CTTN, HSPB1, EPOP, CCDC191, RPRD1B, TFRC, YME1L1, NADK2, CENPU, FAM216A, SLC27A4, KCTD20, RCSD1, RPL29,
EEF1G, ICAM4, POLR3D, POFUT4, CBLL1, ADAMTS3, PSMD9, EEF1B2, DCLRE1B, RPS21, RPUSD4, LOC100288069, RRP1, MCM2, ADPRS, SLC35D4, ZFAS1, HTATIP2, RMND1, LINC01011, ENTR1, USP24, ATP5MC1, NT5M, PCYOX1L,
RPRD1A, LYAR, PIM3, HNRNPL, DHX37, CCDC126, DDX54, SLC38A12, RPS2, TRIM65, MBTPS1, AKT1S1, TEX264, SNHG3, METTL25B, RPUSD2, PIGP, LOC100630918, XIST, PRKAR1B, DUSP23, GGA1, TMEM268, CIAO1, RAN,
LOC728743, LCORL, SCFD2, CILP, CCDC12, CEBPB, TARBP2, COG8, FTCDNL1, MIMS1, MLST8, RMRP, CCT8, ARL1, ANGEL1, PCBP1, MACIR, MRPL1, GGCT, DDX42, RNF138, PINX1, SNORA71D, CASP9, MRPL52,
KLHDC4, UBE2N, KIF9, CENPO, MYL12A, AK2, SNORD45A, SLC33A1, G6PC3, ZNF747, ASNS, NOB1, TMED1, UBE2Q2P1, TFB2M, CCNL1, PLK3, MED11, MBD3, DUS4L, SPRYD4, EXOSC3, XPOT, DPH1, DCAF4,
POGLUT1, DCAF13, TGS1, PROSER1, RPP25, RNF44, TICRR, RPL26, CCDC124, SNORD101, SNORD110, GALNT7, ICAM1, GPATCH4, BTBD19, POLD1, MIR200C, SFT2D2, LRPPRC, NUF2, LUC7L3, SNORA64, ANAPC10, VILL, ZC3H6,
ENY2, PUF60, SERP1, CDK4, BCL2L11, CABIN1, TAF5L, SMYD2, SNORD48, KAT5, MMAA, PPP1R3E, RPL38, SSR4, ALG1, TKFC, APEX1, KBTBD8, PSPH, HES1, ISG15, SGTB, TMED9, LZTR1, CBFA2T3,
TIGD7, ZNF143, SRRM1, PRSS21, IMMT, TIPARP, MECR, PAFAH2, POLR3H, CD320, VWDE, MIR760, HCG11, TIMM9, POC1A, CYB561A3, RRP12, RBM27, POGK, SNHG32, DERL3, POP4, TBC1D15, TRAF7, PTBP1,
PPIH, PDIA5, NSD2, NAT10, KIFC3, HIBADH, IFRD2, AIMP2, KATNA1, KEAP1, KDM1A, ELP6, LONP1, RPL10, DPAGT1, MRPL43, GRB10, ENOSF1, MIR718, FARS2, RPS10, IMP4, LOC440600, AZIN1, ESCO1,
PNRC2, RCOR3, ABCA15P, NR1H2, ATXN7L2, AKAP11, KAT2A, DDX56, RAF1, UBA1, METTL13, SNORD2, ENKUR, KLF11, SNORA24, PNO1, ANKRD42, CNBP, NDUFA7, SYNJ2, POLE3, PCOTH, NUP153, HSPA4, RAD23A,
PRPF38B, SNORD25, USP16, QPCTL, SON, ANAPC7, CARNMT1, NUP54, VPS33A, RUVBL2, ASPH, TRMT10A, MGA, GSTP1, GUF1, PSMA3, MIR4716, CNDP2, TXNDC9, AGAP3, MTRES1, DDX28, PRDM10, HSPE1, ZNF485,
PFDN2, BTF3L4, ZDHHC14, LRRC41, CLCN2, ZBTB37, ST3GAL3, MIR19A, MIR4754, ECHDC1, ASCC3, POLR1B, POLR3G, ESD, CRACR2A, DLEU1, ANKS3, IDH3G, MCM3, OSER1, SNORD50A, EIF4B, JARID2, SNORD29, EMC2,
CELSR3, FAM78A, PUM3, SNORD42B, TPR, HERC1, PITHD1, SERF2-C15ORF63, NUP88, COMMD10, MIPEP, SNORA48, YWHAH-AS1, LPXN, LIN9, EMC3, PCBP1-AS1, CCT2, RPL37, MRPS25, MAT2A, MINDY2, VIPAS39, MRPL2, CYP51A1,
SNORD58B, NFIC, TAF9, NHLRC3, FMC1, NAA15, EIF2B3, RPL7, NTMT1, SGMS1, RBFA, NME1, SACK1A, KPNB1, PRDM15, LENG8, ZBTB40, GTF2A1, DBIL5P, ANKRD45, DNLZ, FAM24B-CUZD1, TNPO2, TTF2, PABPC1,
AKR1A1, ELK4, NAA25, IFNAR1, HTATSF1, SRCAP, IRF9, RSL24D1, KIF20A, RBM14-RBM4, MIR3175, NACC1, SLC39A13, TOP1, AP3S1, CDK6, COMT, FOXP4, POLR2H, SNORD24, SNORA13, SF3B5, POLR1H, SNRPF, NUTF2,
NT5C3A, NDUFAB1, SRRT, TMEM14C, TBC1D2, G3BP1, MIR4741, TENT4A, SLC7A6OS, ALKBH2, CNOT8, WDR36, CLCN6, CCDC180, SNORD38A, MCTS2, TLCD1, ATP5F1B, VPS9D1, LDHA, TRNT1, TIAL1, POU6F1, CCDC88C, RTL10,
GART, NGRN, PPIF, ADSL, PBLD, GYS1, POU2F1, CCDC163, BZW2, ESYT2, DDB1, DHX29, PUS1, ADK, PCCB, GFM2, SLC25A39, HDDC3, TIMM8B, USP14, NGLY1, ZNF195, DIDO1, ZNF408, RPTOR,
SLC3A2, HSP90AB1, ERCC8, TXNDC12, USO1, RGS16, TM4SF19-DYNLT2B, SETD9, UBE2Q1, C6orf52, ST6GAL1, LOC399815, LOC644961, IRF2BP2, NUP62, B3GALNT2, ERCC6, LOC648691, ATL2, PTGES2, NLE1, DIAPH1, GOLIM4, MEAF6, PNISR,
S100A13, TOMM6, ZNF785, KCTD15, RPL21, ZNF510, HNRNPH3, FARSA, PRDX5, GORASP2, ZMYND8, UTP4, PDCD2L, BKGD, C1orf174, PISD, VDAC2, CMSS1, PARP1, TAF4B, NARS2, SF3A3, GSR, PPP3R1, MFN2,
MAP2K7, FUBP1, GGACT, JOSD2, SLC7A5, SLC20A2, AP4B1, ACBD6, VMAC, TRMT112, PPARGC1B, SNRNP25, GALNS, AURKA, ESF1, SPPL2B, MTERF2, TYW1, ATAD3B, RRS1, KMT2E, SLC7A5P2, MRPL12, SNHG7, RAD50,
CTU2, ATXN2L, SEC23IP, SLC43A3, EIF3I, RCL1, ITFG2, HLCS, MIR130B, IGF2BP3, GFM1, HPD, PPP4R3A, NDUFAF2, HDAC2, CCDC59, NUDT9, TOE1, IFT38, DDX31, SEC14L1, PPIB, DDX39B, RBM26, SASS6,
TMEM185B, SPEN, COG4, CFDP1, MCM7, SEPTIN11, MTHFD1L, MRPS15, ZCWPW1, HNRNPA1, WARS2, SNORD50B, DAZAP1, SNORD1C, DTYMK, FTSJ1, FOXK1, TMEM138, ATP5MF-PTCD1, SARS2, MIR1915HG, SCD, EPM2AIP1, METTL8, GTF3A,
AHSA1, NDUFV1, MFSD12, SNORD43, G3BP2, TUFM, SLC25A12, SNORD93, CTU1, TNFRSF10A, RABGGTB, ALG13, POLI, PDIA4, ESRRA, ISG20, PAIP2, IQCK, LOC100288842, MFAP1, SLC35A4, RPL5, PREPL, PXT1, BAG5,
GRPEL1, SLC33A2, RPS24, LYRM4, MRPS30, PAFAH1B3, SURF6, PHF10, LRRC8B, IMP3, ANKRD37, SMC3, NAT9, UBP1, REPIN1, SNORA84, TTC4, UBAP2, CDC123, BORA, MTREX, SCAND1, YDJC, RPL36A-HNRNPH2, RPLP2,
RALGDS, SLC35B2, EIF2B5, DCAKD, SNAPC4, IGSF9, ZSCAN22, CALM2, CEBPZ, ZNF276, TTC41P, EYA3, NKIRAS1, ARRDC2, HNRNPUL2-BSCL2, LTV1, ERLIN1, H2BC15, CAHM, STT3B, NME2, CDCA7, AURKAIP1, ASIC4, SDF4,
POLR2I, DIP2A, AUNIP, MIR3912, C9orf43, MSTO2P, PSMB2, ZC3H15, DNAAF10, MAPK1, NUDCD1, TSLIG1, DYNLT4, NSUN2, NOCT, CD55, BATF2, KLLN, USP36, MRPS2, GLRX2, TMEM43, ZNF497, ABCB8, EIF2S1,
NOL12, AHCYL2, MIR659, TLE6, MIR1908, SOD1, SLC25A38, C1orf216, TAMM41, SLC25A10, TRMT61B, RBM28, SAYSD1, NDUFS1, LARP4, MST1P2, YARS1, C19orf48P, USP4, BAGE2, LAS1L, MXD1, SNORA3A, MAZ, PDAP1,
DDX11, MIR141, SLC30A7, MYB, HSPA5, POLE4, MDC1, INO80, DCAF1, PI4KA, METTL23, HBQ1, TMEM168, TRIM44, DYNC2I1, OIP5-AS1, KRIT1, RHBDD1, MIR3153, ARL6IP6, SPG11, ULBP1, MUTYH, ADGRE2, FOSL1,
DDX19A, GMEB2, TSPAN32, RWDD2B, POLR1A, TPRA1, MIR3918, FBXO45, SNORD59A, UTP6, PLD6, BTBD1, IER2, METTL21A, SEPTIN7, EZH2, CHCHD10, CYCS, RPL35A, SETD4, TIGD5, SH2B3, NSA2, TBCE, WDR12,
GRK4, ANTKMT, SNHG5, AKAP8L, STARD7, PARP12, PEX10, ZNF574, TMEM186, PDCL3, SFXN4, KARS1, PHB1, LOC100505549, EIF4H, TSPEAR-AS2, CFAP68, AKAP1, FKBP5, NFX1, UBE2K, RPL27, LOC644656, GATC, UFC1,
LNP1, RPS15, ACLY, CLN3, TBC1D17, NMRAL1, AEN, PMS2, P4HB, ZWILCH, MARCHF6, APEH, RNMT, SGSM2, TRPC4AP, SKA3, SNORD12, IRAK4, MMACHC, SPHK1, AFG2A, B4GALT3, OSBP, EMP3, ZNHIT6,
PMS1, UGGT1, PSMC4, EMC1, BRD8, CCNE2, GDI2, ASPSCR1, PLEKHG4, HES6, ZRANB3, CNPY2, TIMM17A, NR1D1, ACO2, CYP2R1, SLC16A1, RPL17, INCENP, ZNF815P, SELENOF, SCARNA13, CHCHD2, NUDT6, SNORD45C,
LRWD1, KPNA3, ZNF787, RAB4A, CEP63, DHCR7, GALNT11, ZZZ3, CSAD, BOP1, MZT2B, ABCE1, SNAP47, SNHG6, ATRIP, ZNF644, CFAP57, SNORA21, MPHOSPH10, SUV39H2, TMEM68, EIF1AD, PDE12, STMN1, XPO4,
SEPT5-GP1BB, SLC25A1, AGL, MCM4, ZNFX1, CDKN2D, NDUFV3, ADAR, URB1, H2AC12, ABHD14A, DNAJB12, UCK2, LRRC61, SNORD30, RPL18A, TFB1M, RIOK1, SNORD26, DPY19L3, LYPLA1, HS2ST1, CCNB1, PANK3, STK25,
IVNS1ABP, CSTF3, ERCC1, USPL1, CENPL, YWHAH, SMC2, RPS19, PIBF1, ISCA1, EPC1, MIR3917, NPL, MYLK-AS1, SLC1A5, PDXK, CLPB, TUBGCP6, FAM20B, KPNA2, DHDDS, ATF1, MIR153-1, SLC7A1, RPL11,
RFWD3, CENPT, NACA, HERPUD2, TSNAX-DISC1, NFE2L2, BRWD1-AS1, ANKIB1, ARPC5L, NUP210, RBM4, UTP23, BUD23, TWNK, NOL10, SCN5A, CLUH, GRPEL2, RBBP4, BCL7C, MIR17HG, USP49, CDK13, BCKDHA, KRI1,
METTL5, EEF1E1-BLOC1S5, DCTPP1, ANAPC5, RPL13AP5, WDR77, ZNF2, DUT, TOP1MT, CAMKMT, MRPS34, CEP85L, RAD23B, GCLC, DGCR8, NME1-NME2, GPN3, KPNA4, S100Z, SPTBN4, DENR, TXNDC5, ADIRF, SND1, VPS26B,
METTL3, UTP18, INO80C, TNFAIP3, ANLN, UBE2D3, C11orf24, BHLHE40, TRUB2, LIN28B, SELENOH, YBX3, GABPB1-IT1, PDZD8, MRPS17, CYB5R5, GRHPR, MZT2A, RBM3, MTPAP, GPHN, SPIN3, SETMAR, TSACC, SRSF6,
SMIM10, IMPDH2, BCOR, UBXN8, E2F5, RRP8, EIF6, NOL8, HNRNPF, ING3, ZNF589, C9orf85, DHX35, RPL41, AATF, REX1BD, RPS5, HNRNPK, RPS14, LOC100131564, ATG5, TMEM69, CHTF8, HNRNPUL1, TRMT10C,
PLEKHJ1, C9orf40, NSUN4, SNORA70, UQCR11, POLG, VAPA, LIPT1, ATR, HBBP1, SLC12A9, JADE1, POLG2, PC, COA6, CCDC90B, UNC45A, CEP95, PEX3, FBXW2, TOMM20, TSNAX, SFSWAP, FTSJ3, SNORA50C,
EIF2S2, MED19, PCBD2, CS, POLR1G, MICOS10, PRELID3A, DNAAF5, PDCD11, ZBTB24, ZNF628, ODR4, ZNF280B, WRAP53, RPL12, NCAPD3, EXOSC2, EIF4A2, RBM33, HES4, SNRPC, TFAM, RRM2, TRA2B, XRCC2,
SRSF1, RPS13, RPS8, TFAP4, TXNRD2, RPL3, FASTKD3, PRKDC, MIEF1, HTRA2, LIPC, CHCHD4, THOC5, WDR26, ZNF121, PRPF6, NQO1, DDX3X, MICOS13, EIF2A, SPG7, KIF2A, KTI12, PAAF1, ATL3,
PCM1, ENOPH1, BMS1, PPID, TMEM250, LSM14A, SLBP, PLEKHB2, SQLE, DPH5, SNORA80B, FTL, TRIP6, ORMDL1, RNASEH2B, NFKBIZ, SRSF3, MIR3913-2, COX20, DALRD3, CHD1L, MRM1, ZNF239, SGTA, NUDT5,
HSD11B1L, WDR45, TUBB4B, AFMID, POLM, MORF4L2, HEATR1, TAF12, S100PBP, TOMM5, SAE1, UBFD1, POLR1E, MRPS12, PUSL1, GOLGA5, HPS5, TMEM167B, TAS1R1, SNORA9, MAPDA, ATF5, LOC150776, HSF1, RPS29,
SCAMP1, TMEM87A, URB1-DT, RPLP0, PSMC5, SNHG15, DYNLT2, RPL37A, SNORA17A, B3GAT3, PTCD1, HSCB, ERF, SLC6A6, RIOK2, EIF4E, MTFR2, ALG3, RNH1, IWS1, FOXRED2, NAF1, UQCC2, BIRC6, FAM227B,
CCDC47, BCL7B, ZBTB2, GTF2H3, WDR55, WDR3, TAF1D, SETDB1, ADCK1, SLC30A6, TIPE1, PNPO, INHBE, C11orf21, OGFOD2, SZRD1, PARP9, DPY19L4, KCTD5, SNORD12B, KIF15, ELOVL6, TBL1X, CAMTA1, ADAT2,
RPL14, PARK7, ATPSCKMT, FUCA2, UBR5, AP3M1, FNBP4, JADE2, TERF2IP, HCFC1, CSE1L, RPL7L1, H2AC25, MFSD11, RPL32, NUCLEOLIN, SNORD27, LOC100507250, CZIB, MANBAL, PDCD6, SCARNA16, PALB2, TEAD3, DDX50,
MAPKAPK5, PDP2, FOXK2, RFESD, CNOT4, CTC1, ABCF3, CDC26, SCAF8, MATR3, INKA2, MAP4K1, LTAP1, DDX5, USP2, MTIF2, SDAD1, OSGIN1, ZNF639, STYXL1, MTF2, BUD13, H2AZ1, PUS7, NUDT3,
SDHD, PUM1, CDCA4, COQ4, TELO2, SNHG12, FAM174C, EIF3A, TAGLN2, SLC2A4, XRN2, HCG18, INTS1, VTA1, EEF1E1, PRR19, NT5DC3, SMIM12, NELFCD, TMEM120B, MIR3913-1, CUTA, ZNF202, RPA2, PRMT5,
RBM15, INTS7, TPTEP1, NARF, DDX18, BRIX1, SNORA61, MIR4470, NDUFAF6, SEH1L, ERP29, LOC100133091, SERPINF1, ZNF696, BCS1L, DCPH1, RPL22L1, PIERCE1, MLH1, RPL15, MIR3143, PRP4K, KDM4C, DNAJC16, SNORD28,
DDX10, PRKAA1, EIF4EBP3, TRAPPC4, EEF1AKMT3, ACTR2, HNRNPC, ZBTB35, IGHMBP2, WDR89, IARS1, IPO4, HLTF, TTI1, AASDH, LARP1B, GABPB2, ERH, DHX40, C2CD2, M6PR, USP32, CRKL, SLC39A1, PAM16,
FBXL13, CEP85, TRAF3IP2-AS1, HSPA8, EIF4A1, NOP14, TUBA1B, BLOC1S6, CLHC1, OPA3, GANC, ALDH4A1, FARSB, SACK1H, SLC25A33, IPO13, NMT1, RIOX2, AGPS, GOLGA4, SMG9, RPL13A, RAD1, SEC24C, VDAC1,
CAD, FHOD1, COQ8A, CCNT2, TRIM59, RANBP2, POLD2, DDX46, PILRB, PPAT, UBE2G2, SNAPC5, CENPH, NUDCD3, PTCD2, CDCA8, MGC72080, TRAPPC2L, FPGS, UTP25, HINT1, RCCD1, MYO19, EIF3D, KIAA1143,
RFC4, COPZ1, HMGA1, GABPB1, ERI1, MDH2, ARMC10, CPSF4, THOC6, METTL25, TASOR2, TMEM222, KHDRBS1, EPB41L4A-AS1, MPC1, DKC1, NCAPG, MTERF3, NR1D2, EPM2A, LAMTOR5, MTTP, LCMT2, SLC13A3, RPF2,
CFAP97, AP3D1, SMARCAD1, SUGP2, GRWD1, RPL36A, NDUFA11, DCAF17, EP400P1, LLPH, TMPO, SLC7A11, LOC256880, MYO9B, LSR, TBC1D24
